Organism: Homo sapiens
Source: Gene Ontology annotations
Aspect: cellular component
Evidence codes: IBA biological aspect of ancestor; IDA direct assay; IEA electronic annotation

Genes annotated directly (5):
- SLC25A5 (solute carrier family 25 member 5): part of, IDA PMID:20797633
- MMS19 (MMS19 cytosolic iron-sulfur assembly component): part of, IDA PMID:20797633; IBA
- CIAO1 (cytosolic iron-sulfur assembly component 1): part of, IDA PMID:20797633; IEA
- ERCC2 (ERCC excision repair 2, TFIIH core complex helicase subunit): part of, IDA PMID:20797633
- CIAO2B (cytosolic iron-sulfur assembly component 2B): part of, IDA PMID:20797633

GO term: MMXD complex
A protein complex that contains the proteins MMS19, MIP18 and XPD, localizes to mitotic spindle during mitosis, and is required for proper chromosome segregation.
Identifier: GO:0071817
Synonyms: MMS19-MIP18-XPD complex
Parent terms: is a protein-containing complex; part of spindle
